GOLGA6L9
Homo sapiens, miEAA, NPInter mature

microRNAs (23):
hsa-miR-1183 hsa-miR-181a-3p hsa-miR-181b-5p hsa-miR-181d-5p hsa-miR-219a-2-3p hsa-miR-27a-3p hsa-miR-3133 hsa-miR-33a-3p hsa-miR-4293 hsa-miR-4307 hsa-miR-544b hsa-miR-548a-5p hsa-miR-548b-3p hsa-miR-548c-3p hsa-miR-548d-3p hsa-miR-548g-3p hsa-miR-548h-5p hsa-miR-548i hsa-miR-548j-5p hsa-miR-548w hsa-miR-559 hsa-miR-607 hsa-miR-629-3p
